congenital disorder of glycosylation type IIb
Danio rerio, Alliance of Genome Resources disease annotations

A congenital disorder of glycosylation type II that has material basis in an autosomal recessive mutation of the MOGS gene on chromosome 2p13.1.

Identifier: DOID:0070254
Synonyms: CDG2B; CDG IIB; CDGIIB; congenital disorder of glycosylation type 2B; glucosidase I deficiency; MOGS-CONGENITAL DISORDER OF GLYCOSYLATION
Parent terms: is a congenital disorder of glycosylation type II; is a autosomal recessive disease
Evidence codes: IEA electronic annotation

Associated genes (1):
- mogs (mannosyl-oligosaccharide glucosidase): implicated via orthology, IEA based on CWH41 (Sce), MOGS (Hsa)
